Organism: Mus musculus
Source: Enrichr library miRTarBase 2017
Set type: experimentally supported targets of a microRNA
Resource: http://mirtarbase.mbc.nctu.edu.tw/

Genes (13):
Anapc2 Armc2 Atp2b2 Bdnf Drd3 Fbxl14 Gnl3l Ifnar1 Meis2 Msi2 Nf2 Nup214 ZNF444

Gene set: mmu-let-7d-5p
